Organism: Homo sapiens
Source: MSigDB 2026.2.Hs, GO biological process

Members (204):
BGLAP, IL4, CSF1R, TCTA, CSF3, NPM1, MAFB, MYC, IL12B, CEBPA, HOXA7, IL17A, TGFB1, INHA, RUNX1, MAPK14, CARTPT, GPR137B, ID2, GAB2, FADD, SRP54, GPR183, GATA1, IREB2,
IL5, LILRB1, TGFBR2, IL15, ANXA2, IL31RA, ZFP36L1, KDM1A, IL23R, CDC42, TREM2, IFI16, TESC, IGSF23, SRC, BATF2, HAX1, LBR, PDE1B, CALCA, OSTM1, SBNO2, TAL1, CCN4, LILRB4,
NR3C1, KISS1, IGHE, CEBPE, RIPK1, FES, ITGA9, MIR486-1, ZNF675, FOXP1, NEDD9, BMP4, TFE3, IL20RA, DUSP18, TNFAIP6, VPS54, SOCS1, P2RX5, LEF1, TAOK3, GPR137, TLR2, IRF7, PIK3CD,
IFNG, MIR125B1, BATF3, FSTL3, PARP1, UBD, STAC2, PRTN3, DLK1, IL34, CLPB, FBXW7, CD4, NOTCH2, HCLS1, PDE2A, PLA2G3, EFNA2, IL1A, POU4F1, C1QC, ATP6AP1, TYROBP, CEACAM1, SIGLEC15,
BAP1, CAMK4, GLO1, THOC5, PTPN2, CORO1C, IL20RB, CD81, NRROS, BATF, UCP2, TRAF6, MIR223, KISS1R, CDK6, RPTOR, PF4, TMEM178A, ARID3C, APCS, CCR7, INPP5D, CFLAR, IL1RAP, TNFSF11,
CEBPB, CBFA2T3, BMP2, OCSTAMP, HLA-DRB1, UBASH3B, FARP2, JAGN1, PRKCA, IL33R, PPP3CA, TLR4, FBN1, IL1B, CSF1, DCSTAMP, APP, CCR1, EVI2B, MMP9, SH3PXD2A, IL33, RXRA, MYH9, SLC4A2,
TNF, SIRT1, PRDM16, ADIPOQ, EEIG1, CTNNBIP1, CSF2, ITGB1, GPR55, SNX10, F2RL1, MTOR, POU4F2, ZFPM1, LYN, IL1R2, CASP8, OSCAR, TM4SF19, STAT5A, PPARGC1B, CD74, LRRC17, MIR145, LILRB3,
TLR3, PIR, CCL19, SPI1, TMEM64, HSF1, PRXL2A, RARA, TFRC, LTF, GATA3, MT1G, KIT, LIF, TF, CCL3, EPHA2, ERFE, VEGFA, DHRS2, GATA2, IL23A, TNFRSF11A, PPARG, QKI,
ACIN1, IL20, INHBA, TRIB1

Set: GOBP_MYELOID_LEUKOCYTE_DIFFERENTIATION
myeloid leukocyte differentiation
Exact source: GO:0002573
